negative regulation of autophagy of mitochondrion (GO:1903147)
Drosophila melanogaster, FlyEnrichr library GO Biological Process GeneRIF Predicted zscore

Set type: genes predicted for the term from their co-expression with genes already linked to it

Genes (52):
- Actn (alpha actinin)
- Ask1 (Apoptotic signal-regulating kinase 1)
- Atg13 (Autophagy-related 13)
- Atg2 (Autophagy-related 2)
- btz (barentsz)
- Capr (Caprin)
- CG3632 (uncharacterized protein)
- Chd1 (Chromodomain-helicase-DNA-binding protein 1)
- ck (crinkled)
- Duox (Dual oxidase)
- E23 (Early gene at 23)
- egl (egalitarian)
- elg1 (enhanced level of genomic instability 1)
- Eno (Enolase)
- fln (flightin)
- for (foraging)
- foxo (forkhead box, sub-group O)
- gig (gigas)
- Gyc76C (Guanylyl cyclase at 76C)
- hop (hopscotch)
- Jarid2 (Jumonji, AT rich interactive domain 2)
- klar (klarsicht)
- lin (lines)
- Lsd-2 (Lipid storage droplet-2)
- mAcon1 (Mitochondrial aconitase 1)
- Mer (Merlin)
- Mondo (mondo)
- Mtpalpha (Mitochondrial trifunctional protein alpha subunit)
- Mtpbeta (Mitochondrial trifunctional protein beta subunit)
- Nbr (Nibbler)
- Nost (Nostrin)
- otu (ovarian tumor)
- ovo (ovo)
- Plp (Pericentrin-like protein)
- PolD1 (DNA polymerase delta subunit 1)
- Rack1 (Receptor of activated protein kinase C 1)
- Ranbp21 (Ranbp21)
- raptor (raptor)
- RhoGEF2 (Rho guanine nucleotide exchange factor 2)
- rictor (rapamycin-insensitive companion of Tor)
- Rme-8 (Receptor mediated endocytosis 8)
- Rok (Rho kinase)
- Sec16 (Secretory 16)
- ssp2 (short spindle 2)
- Strn-Mlck (Stretchin-Mlck)
- Tak1 (TGF-beta activated kinase 1)
- Tango1 (Transport and Golgi organization 1)
- Tm1 (Tropomyosin 1)
- TppII (Tripeptidyl-peptidase II)
- Tsc1 (Tsc1)
- Tudor-SN (Tudor staphylococcal nuclease)
- Ubr3 (Ubr3 ubiquitin ligase)
